Gene set: PMC9275777-Table 1.xlsx-S2-Table S2 Differentially Expressed Immune-Related Genes Between TP53 WT And TP53 MUT LUAD TP53
Species: Homo sapiens
Database: Enrichr library Rummagene transcription factors
Study: PMC9275777
Set type: gene sets mined from supplementary tables of open-access papers
Resource: https://rummagene.com/

Genes (35):
IL12B, FGA, GBP5, POLQ, PAK3, INS, MUC5AC, MUC3B, MUC13, IL4, LTF, A2M, STING1, EREG, ATAD5, IFNG, DMBT1, IFNB1, MUC1, MUC5B, MUC3A, CGAS, LBP, SMPDL3B, DRD2,
RFTN1, PGLYRP3, HMGB4, MUC6, COCH, MUC17, EXO1, MUC19, MUC2, CD40LG
